Organism: Mus musculus
Source: miEAA, GO Annotations indirect mature

microRNAs (1):
- mmu-miR-3065-5p

microRNA set: respiratory basal cell differentiation (GO:1902691)
